NCI-H650
Homo sapiens, Harmonizome dataset COSMIC Cell Line Gene CNV Profiles

disease: bronchioalveolar carci- noma; non-small cell lung cancer (lung primary) (Cell Line Ontology, CLO_0008101)

Set type: cell line
Association: gene-cell line associations by copy number variation of gene across cell lines
Measurement: copy number variation by microarray

High copy number (165):
ABCB9 MIR4304 LOC100507091 CDK2AP1 CARMN MTRFR PITPNM2 OGFOD2 MPHOSPH9 MIR143 ARL6IP4 TMED2 EIF2B1 SBNO1 SNRNP35 RILPL1 DDX55 GTF2H3 MIR3908 KMT5A RILPL2 KLRC3 KLRC2 KLRC4 CLEC7A
MAGOHB OLR1 PRB1 NECAP1 ACSM4 POU5F1P3 KLRD1 CD163L1 KLRA1P TMEM52B KLRC4-KLRK1 KLRK1 CD163 PARP8 CLEC12B KLRC1 PEX5 CLSTN3 CLEC9A GABARAPL1 CLEC1A FOXJ2 STYK1 CLEC4A C3AR1
LINC00937 TAS2R14 APOBEC1 CLEC6A TAS2R10 PRH1 YBX3 TAS2R8 SLC2A3 TAS2R13 PRH2 GDF3 PRB4 TAS2R50 CLEC4C CLEC4D PRB3 TAS2R9 NANOG NANOGP1 NANOGNB PRR4 TAS2R7 ETV6 RNU6-19P
MANSC1 SLC2A14 LRP6 LOH12CR2 BORCS5 RPRD1B TGM2 BCL2L14 SNORA71C LBP RALGAPB BPI SNHG11 KIAA1755 SNORA71D SNHG17 SNORA71A SNORA71B SRSF6 L3MBTL1 SGK2 JPH2 MYBL2 IFT52 OSER1
OSER1-DT GTSF1L GDAP1L1 FITM2 TOX2 DPPA3 LPCAT1 LOC728613 SLC6A3 SDHAP3 CSNK1A1 CPNE8 ALG10B LOC642846 DDX12P PZP2P PZP ZNF705A CD69 KIF21A PRB2 KLRG1 KLRB1 KLRF2 KLRF1
A2ML1 CLEC2D A2M FAM86FP CLEC1B RIMKLB FAM66C LINC00612 CLEC12A CLECL1 FAM90A1 LOC374443 PHC1 CLEC2A CLEC2B M6PR A2M-AS1 TAS2R46 TAS2R43 TAS2R31 TAS2R30 TAS2R19 MFAP5 AICDA TAS2R20
PRH1-PRR4 LOC100129361 CLEC4E TAS2R42 REDIC1 ABCD2 SLC2A13 MIR1244-1 LRRK2 CNTN1 MUC19 HLA-DRB1 HLA-DRB6 HLA-DRB5 SNORA75

Low copy number (167):
USP51 PAGE3 MTRNR2L10 MIR4536-1 PAGE5 ALAS2 APEX2 MAGEH1 FOXR2 PAGE2B TRO PFKFB1 PAGE2 VCF2 PPP1R2C NPTX1 TENM1 FTHL17 GAGE2E GAGE2D GAGE2B GSPT2 CENPVL1 GAGE2A GAGE2C
GAGE12J GAGE12D GAGE4 GAGE12F GAGE1 MAGED1 GAGE13 GAGE8 MIRLET7F2 RIBC1 SMC1A GNL3L HSD17B10 MIR98 PLP2 FOXP3 ATP6AP2 MED14 CXorf38 PRICKLE3 MAGED2 ITIH6 USP27X USP27X-DT PQBP1
TIMM17B ERAS CACNA1F PPP1R3F TAB3 FAM47B DDX3X NYX GATA1 RBM3 PAGE4 WDR45 GPKOW PRAF2 MAGIX PAGE1 CCDC22 MAGED4B WDR13 LOC100132831 MPC1L SYP PCSK1N PIM2 GAGE10
SLC35A2 HDAC6 SNORA11 TSPYL2 GPR173 FAM156B XAGE3 HUWE1 SSX8P SSX7 FGD1 TSR2 XAGE2 XAGE1B OTUD5 SRPX TFE3 GRIPAP1 CCDC120 BMP15 MIR660 MAGEB16 TSPAN7 SUV39H1 AKAP4
MIR500A CCNB3 KCND1 MIR500B SSX2B KRABD4 WAS MIR532 ZNF674 CFAP47 SSX2 SYTL5 MIR502 MIR188 MIR501 GLOD5 SPANXN5 ZNF674-AS1 DYNLT3 DGKK XAGE5 NUDT11 NUDT10 RPGR MID1IP1
CLCN5 MIR362 USP9X CHST7 FAM156A PRRG1 LANCL3 IQSEC2 KDM5C SHROOM4 NDP OTC GPR34 GPR82 TMEM47 CYBB RP2 XK SNORA11D MAGED4 SLC9A7 BCOR FUNDC1 FAM47A FTHL18P
MAOA EFHC2 PHF8 USP17L2 WNK3 FAM120C MAOB CASK USP17L7 FAM47C DUSP21 DIPK2B HLA-H HLA-J KDM6A DMD HCG4B
